Disease: combined oxidative phosphorylation deficiency 44
Species: Mus musculus
Database: Alliance of Genome Resources disease annotations
Description: A combined oxidative phosphorylation deficiency that has material basis in homozygous or compound heterozygous mutation in the FASTKD2 gene on chromosome 2q33.
Identifier: DOID:0070424
Synonyms: COXPD44; FASTKD2-related condition
Parent terms: is a autosomal recessive disease; is a combined oxidative phosphorylation deficiency
Evidence codes: IEA electronic annotation

Associated genes (1):
- Fastkd2 (FAST kinase domains 2): implicated via orthology, IEA based on FASTKD2 (Hsa)
